Organism: Arabidopsis thaliana
Source: Gene Ontology annotations
Aspect: molecular function
Evidence codes: IBA biological aspect of ancestor; IDA direct assay; IEA electronic annotation; IMP mutant phenotype; ISS sequence or structural similarity; TAS traceable author statement

Genes annotated directly (14):
- EIF4B2: enables, IDA PMID:19493973; IEA; IBA
- TIF3B1: contributes to, IBA | enables, TAS PMID:11042177; IEA; ISS PMID:11042177
- AT1G53880: contributes to, IBA
- EIF4B1: enables, IDA PMID:19493973; IEA; IBA
- FBR12: enables, IMP PMID:17513484
- AT1G72340 (NagB/RpiA/CoA transferase-like superfamily protein): contributes to, IBA
- PAB2 (poly(A) binding protein 2): enables, ISS PMID:10849338
- EIF3G1: enables, TAS PMID:11042177; IEA
- AT2G24060: enables, IMP PMID:27535792; IEA; IBA
- HCF244 (NAD(P)-binding Rossmann-fold superfamily protein): enables, IMP PMID:23027666; IBA
- EIF3B-2: enables, TAS PMID:11029466; IEA; ISS PMID:11042177
- EIF3G2: enables, IEA; ISS PMID:11042177
- LSP1: enables, TAS PMID:12123581; IEA; IBA
- EIF3A: contributes to, IBA | enables, IEA; ISS PMID:11042177

Genes annotated directly: enables, IBA (17):
AT2G18720, eIFiso4G2, AT2G44070, AT4G18300, AT3G02270, EIF2 GAMMA, EIF4G, AT3G07300, AT4G18330, AT2G34970, AT1G76810, AT5G38640, eIFiso4G1, AT2G27700, AT1G76720, AT1G48970, AT1G76820

Genes annotated directly: contributes to, IBA | enables, IEA (11):
AT4G20980, AT5G15610, AT5G25754, AT5G25757, AT5G44320, EIF2, EIF3C, EIF3E, EIF3K, TIF3C2, TIF3H1

Genes annotated directly: enables, IEA (16):
- AT1G11480
- AT1G49015 (DPP6 N-terminal domain-like protein)
- AT1G54290
- AT1G66070
- AT1G71350
- AT2G40780 (Nucleic acid-binding, OB-fold-like protein)
- AT3G02200 (Proteasome component (PCI) domain protein)
- AT4G11160
- AT4G11175 (Nucleic acid-binding, OB-fold-like protein)
- AT4G27130
- AT5G11900
- AT5G37475
- AT5G54760
- AT5G54940
- eIF6A
- eIF6B

Genes annotated directly: enables, IEA; IBA (20):
AT1G77840, AT5G35680, AT1G34360, eIF4E3, EIF4E, AT1G29550, AT1G73180, EIF2 BETA, AT2G04520, TRIP-1, AT1G36730, AT3G07920, FUG1, EIF2 ALPHA, NCBP, AT2G40290, AT4G38710, AT4G30690, AT5G01940, AT2G46290

GO term: translation initiation factor activity
Functions in the initiation of ribosome-mediated translation of mRNA into a polypeptide.
Identifier: GO:0003743
Parent terms: is a translation factor activity
